Disease: congenital myopathy 22A
Species: Xenopus tropicalis
Database: Alliance of Genome Resources disease annotations
Description: A congenital myopathy that is characterized by onset of muscle weakness in utero or soon after birth and that has material basis in homozygous or compound heterozygous mutation in the SCN4A gene on chromosome 17q23. Biallelic mutation in the SCN4A gene also causes severe fetal congenital myopathy 22B.
Identifier: DOID:0081354
Synonyms: classic congenital myopathy 22A; CMYO22A; CMYP22A
Parent terms: is a autosomal recessive disease; is a congenital myopathy
Evidence codes: IEA electronic annotation

Associated genes (1):
- scn4a (sodium channel, voltage gated, type IV alpha subunit): implicated via orthology, IEA based on SCN4A (Hsa)
